Cisatracurium besylate
Homo sapiens, DSigDB

Evidence: text mining of abstracts

Genes named with it (1):
- ARSA (arylsulfatase A): PMID 20118012, 21177180, 24257390, 23264012, 20868963, 22778886
